pleural tuberculosis
Xenopus laevis, Alliance of Genome Resources disease annotations

An extrapulmonary tuberculosis that results in lymphocyte-predominant exudative pleural effusion, located in pleura. This results from an allergic response to tuberculoprotein causing the permeabiltity of the pleural vasculature to alter leading to a sub-pleural caseous focus rupture into the pleural sac.

Identifier: DOID:106
Synonyms: Pearly disease; pleural tuberculoses; tuberculosis of pleura; tuberculous pleurisy; tuberculous pleurisy in primary progressive tuberculosis; tuberculous pleuritis
Parent terms: is a extrapulmonary tuberculosis; is a allergic disease; is a pleural disease; is a Respiratory Tract Infections
Evidence codes: IEA electronic annotation

Associated genes (16):
- ada.2.S (adenosine deaminase, gene 2 S homeolog): marker via orthology, IEA based on ADA (Hsa)
- ada.L (adenosine deaminase L homeolog): marker via orthology, IEA based on ADA (Hsa)
- ada.S (adenosine deaminase S homeolog): marker via orthology, IEA based on ADA (Hsa)
- ada2.L (adenosine deaminase 2 L homeolog): marker via orthology, IEA based on ADA2 (Hsa)
- ada2.S (adenosine deaminase 2 S homeolog): marker via orthology, IEA based on ADA2 (Hsa)
- ccr2.L (chemokine (C-C motif) receptor 2 L homeolog): implicated via orthology, IEA based on CCR2 (Hsa)
- ccr2.S (chemokine (C-C motif) receptor 2 S homeolog): implicated via orthology, IEA based on CCR2 (Hsa)
- foxp3.L (forkhead box P3 L homeolog): marker via orthology, IEA based on FOXP3 (Hsa)
- foxp3.S (forkhead box P3 S homeolog): marker via orthology, IEA based on FOXP3 (Hsa)
- il1b.L (interleukin 1 beta L homeolog): implicated via orthology, IEA based on IL1B (Hsa)
- il1b.S (interleukin 1 beta S homeolog): implicated via orthology, IEA based on IL1B (Hsa)
- mmp9.2.L (matrix metallopeptidase 9 gene 2 L homeolog): marker via orthology, IEA based on MMP9 (Hsa)
- mmp9.2.S (matrix metallopeptidase 9 gene 2 S homeolog): marker via orthology, IEA based on MMP9 (Hsa)
- mmp9.S (matrix metallopeptidase 9 gene 1 S homeolog): marker via orthology, IEA based on MMP9 (Hsa)
- tnc.L (tenascin C L homeolog): marker via orthology, IEA based on TNC (Hsa)
- tnc.S (tenascin C S homeolog): marker via orthology, IEA based on TNC (Hsa)
